# blastodisc

Organism: Danio rerio
Source: Alliance of Genome Resources curated wild-type expression
Aspect: zebrafish anatomy

Embryonic structure that is the dome of cytoplasm that segregates from the yolk toward the animal pole during and after the one cell-stage, and which undergoes cleavage.

Genes expressed here (107):
- depdc1b (DEP domain containing 1B): (Blastula:1k-cell, RNA in situ) PMID:25458010
- foxb1a (forkhead box B1a): (Blastula:Sphere, RNA in situ) PMID:20616095
- nkd2a (NKD inhibitor of WNT signaling pathway 2a): (Blastula:1k-cell, RNA in situ) PMID:20858476; (Cleavage:16-cell, RNA in situ) PMID:17689523; 1 more
- prim1 (DNA primase subunit 1): (Cleavage:8-cell, RNA in situ) PMID:18287205
- ippk (inositol-pentakisphosphate 2-kinase): (Blastula:Sphere, RNA in situ) PMID:15992547
- bmpr1ab (bone morphogenetic protein receptor type 1Ab): (Cleavage:2-cell, RNA in situ) PMID:21980297
- syne2b (spectrin repeat containing, nuclear envelope 2b): (Zygote:1-cell, RNA in situ) PMID:34222245; (Blastula:256-cell, RNA in situ) PMID:34222245; 2 more
- cd36 (CD36 molecule (CD36 blood group)): (Cleavage:8-cell, RNA in situ) PMID:26915754; (Blastula:High, RNA in situ) PMID:26915754
- acvr1ba (activin A receptor type 1Ba): (Blastula:256-cell, RNA in situ) PMID:9012495; (Cleavage:2-cell, RNA in situ) PMID:9012495
- gsc (goosecoid): (Blastula:High, RNA in situ) PMID:16696945; (Blastula:Sphere, RNA in situ) PMID:16696945; 3 more
- peli1b (pellino E3 ubiquitin protein ligase 1b): (Zygote:1-cell, RNA in situ) PMID:30716445
- gigyf2 (GRB10 interacting GYF protein 2): (Blastula:1k-cell, RNA in situ) PMID:20060621; (Cleavage:16-cell, RNA in situ) PMID:20060621
- spns2 (SPNS lysolipid transporter 2, sphingosine-1-phosphate): (Blastula:Sphere, RNA in situ) PMID:19062281
- zgc:113210 (zgc:113210): (Blastula:1k-cell, RNA in situ) PMID:19693699; (Cleavage:4-cell, RNA in situ) PMID:19693699; 2 more
- mtus1a (microtubule associated tumor suppressor 1a): (Cleavage:64-cell, RNA in situ) PMID:33378672; (Blastula:Sphere, RNA in situ) PMID:33378672
- sod1 (superoxide dismutase 1, soluble): (Cleavage:64-cell, RNA in situ) PMID:22422859; (Blastula:Sphere, RNA in situ) PMID:22422859
- nkd3 (NKD inhibitor of WNT signaling pathway 3): (Blastula:1k-cell, RNA in situ) PMID:20858476
- rbmx2 (RNA binding motif protein X-linked 2): (Blastula:High, RNA in situ) PMID:29969449
- bud13 (BUD13 homolog): (Blastula:High, RNA in situ) PMID:29969449
- eomesa (eomesodermin homolog a): (Blastula:High, RNA in situ) PMID:16198294; (Blastula:Sphere, RNA in situ) PMID:22142964; 8 more
- piwil2 (piwi-like RNA-mediated gene silencing 2): (Blastula:Dome, immunohistochemistry) PMID:20007318; (Blastula:512-cell, RNA in situ) PMID:20007318; 2 more
- mxtx2 (mix-type homeobox gene 2): (Blastula:Sphere, RNA in situ) PMID:22142964
- ndr1 (nodal-related 1): (Blastula:Sphere, RNA in situ) PMID:29215332; (Cleavage:64-cell, RNA in situ) PMID:16355228; 2 more
- vrtn (vertebrae development associated): (Cleavage:32-cell, RNA in situ) PMID:28928283; (Cleavage:2-cell, RNA in situ) PMID:28928283
- slc30a7 (solute carrier family 30 member 7): (Blastula:Dome, RNA in situ); (Cleavage:8-cell, RNA in situ); 3 more
- cst14b.2 (cystatin 14b, tandem duplicate 2): (Blastula:Sphere, RNA in situ) PMID:31477754; (Cleavage:4-cell, RNA in situ) PMID:31477754; 1 more
- mta3 (metastasis associated 1 family, member 3): (Cleavage:2-cell, RNA in situ) PMID:19864643
- zranb2 (zinc finger, RAN-binding domain containing 2): (Cleavage:4-cell, immunohistochemistry) PMID:26740623; (Cleavage:32-cell, immunohistochemistry) PMID:26740623; 4 more
- dact2 (dishevelled binding antagonist of beta catenin 2): (Blastula:High, RNA in situ) PMID:15765513; (Blastula:Dome, RNA in situ) PMID:15765513; 1 more
- frzb (frizzled related protein): (Blastula:Dome, RNA in situ) PMID:37938219
- pou5f3 (POU domain, class 5, transcription factor 3): (Blastula:Oblong, RNA in situ) PMID:22142964; (Blastula:Sphere, immunohistochemistry) PMID:24130110; 1 more
- cdc25b (cell division cycle 25B): (Blastula:Dome, RNA in situ) PMID:17969147
- nipblb (NIPBL cohesin loading factor b): (Blastula:512-cell, RNA in situ) PMID:22039349
- osbpl2b (oxysterol binding protein-like 2b): (Cleavage:2-cell, RNA in situ) PMID:27063776
- dharma (dharma): (Blastula:Oblong, RNA in situ) PMID:22362771; (Blastula:High, RNA in situ) PMID:22362771; 2 more
- crebbpa (CREB binding lysine acetyltransferase a): (Blastula:Oblong, immunohistochemistry) PMID:26260685; (Blastula:Sphere, immunohistochemistry) PMID:26260685
- lnx2b (ligand of numb-protein X 2b): (Blastula:Sphere, RNA in situ) PMID:19668196
- snip1 (Smad nuclear interacting protein): (Blastula:High, RNA in situ) PMID:29969449
- inppl1a (inositol polyphosphate phosphatase like 1a): (Cleavage:8-cell, RNA in situ) PMID:20616095; (Zygote:1-cell, RNA in situ) PMID:20616095
- thrab (thyroid hormone receptor alpha b): (Cleavage:64-cell, RNA in situ) PMID:26802880
- nr3c1 (nuclear receptor subfamily 3, group C, member 1 (glucocorticoid receptor)): (Zygote:1-cell, RNA in situ) PMID:21360790
- eve1 (even-skipped-like1): (Blastula:Sphere, RNA in situ) PMID:20616095
- sec61a1a (SEC61 translocon subunit alpha 1a): (Blastula:Sphere, RNA in situ) PMID:21945073
- numa1 (nuclear mitotic apparatus protein 1): (Blastula:Sphere, RNA in situ) PMID:21074723
- ybx1 (Y box binding protein 1): (Blastula:1k-cell, immunohistochemistry) PMID:31399345; (Blastula:Sphere, RNA in situ) PMID:31399345; 4 more
- lft1 (lefty1): (Blastula:Sphere, RNA in situ) PMID:10375514; (Blastula:Sphere, RNA in situ) PMID:20014342; 2 more
- dnd1 (DND microRNA-mediated repression inhibitor 1): (Cleavage:4-cell, RNA in situ) PMID:16457796; (Zygote:1-cell, RNA in situ) PMID:16457796
- trmu (tRNA 5-methylaminomethyl-2-thiouridylate methyltransferase): (Blastula:Sphere, RNA in situ) PMID:30137487
- cdh1 (cadherin 1, type 1, E-cadherin (epithelial)): (Blastula:Sphere, RNA in situ) PMID:22142964; (Blastula:Sphere, immunohistochemistry) PMID:22142964
- adh5 (alcohol dehydrogenase 5): (Blastula:High, RNA in situ) PMID:12622732; (Blastula:256-cell, RNA in situ) PMID:12622732; 6 more
- thraa (thyroid hormone receptor alpha a): (Cleavage:64-cell, RNA in situ) PMID:26802880
- esr2a (estrogen receptor 2a): (Zygote:1-cell, RNA in situ) PMID:21199655
- klf2b (KLF transcription factor 2b): (Blastula:Sphere, RNA in situ) PMID:24211655
- org (oogenesis-related gene): (Blastula:512-cell, RNA in situ) PMID:31227602
- chsy1 (chondroitin sulfate synthase 1): (Blastula:Dome, RNA in situ) PMID:21129727; (Cleavage:8-cell, RNA in situ) PMID:21129727; 1 more
- cdc42 (cell division cycle 42): (Cleavage:8-cell, immunohistochemistry) PMID:27836552
- ndr2 (nodal-related 2): (Blastula:Sphere, RNA in situ) PMID:29215332
- ambra1a (autophagy and beclin 1 regulator 1a): (Zygote:1-cell, RNA in situ) PMID:23348054
- fosl1b (FOS like 1, AP-1 transcription factor subunit b): (Zygote:1-cell, RNA in situ) PMID:36077499
- rab11a (RAB11a, member RAS oncogene family): (Cleavage:64-cell, RNA in situ) PMID:31884948
- prr12a (proline rich 12a): (Blastula:High, RNA in situ) PMID:38674426; (Blastula:128-cell, RNA in situ) PMID:38674426; 1 more
- nanos3 (nanos homolog 3): (Cleavage:4-cell, RNA in situ) PMID:27836552; (Cleavage:4-cell, RNA in situ) PMID:16457796; 1 more
- znf365 (zinc finger protein 365): (Cleavage:16-cell, immunohistochemistry) PMID:29042450; (Cleavage:4-cell, immunohistochemistry) PMID:29042450; 2 more
- epg5 (ectopic P-granules 5 autophagy tethering factor): (Zygote:1-cell, RNA in situ) PMID:30806141
- fosaa (Fos proto-oncogene, AP-1 transcription factor subunit a): (Zygote:1-cell, RNA in situ) PMID:36077499
- eaf1 (ELL associated factor 1): (Blastula:Sphere, RNA in situ) PMID:23364330
- fgf1a (fibroblast growth factor 1a): (Blastula:512-cell, RNA in situ) PMID:17219402
- sphk2 (sphingosine kinase 2): (Blastula:Dome, RNA in situ) PMID:25907554
- snai1a (snail family zinc finger 1a): (Zygote:1-cell, RNA in situ) PMID:23389988
- zic2a (zic family member 2 (odd-paired homolog, Drosophila), a): (Cleavage:64-cell, RNA in situ) PMID:18248235
- klf2a (KLF transcription factor 2a): (Blastula:Sphere, RNA in situ) PMID:24211655
- lfng (LFNG O-fucosylpeptide 3-beta-N-acetylglucosaminyltransferase): (Blastula:Sphere, RNA in situ) PMID:14518000
- alg13 (ALG13 UDP-N-acetylglucosaminyltransferase subunit): (Cleavage:64-cell, immunohistochemistry) PMID:21842534; (Cleavage:8-cell, immunohistochemistry) PMID:21842534; 9 more
- piwil1 (piwi-like RNA-mediated gene silencing 1): (Cleavage:4-cell, immunohistochemistry) PMID:17418787
- pabpc1a (poly(A) binding protein, cytoplasmic 1a): (Blastula:Sphere, RNA in situ) PMID:31399345; (Blastula:1k-cell, RNA in situ) PMID:31399345; 1 more
- bmp2b (bone morphogenetic protein 2b): (Blastula:Dome, RNA in situ) PMID:9076679
- bmpr1aa (bone morphogenetic protein receptor type 1Aa): (Cleavage:2-cell, RNA in situ) PMID:21980297
- nanog (nanog homeobox): (Blastula:Dome, RNA in situ) PMID:22421047
- ddx4 (DEAD-box helicase 4): (Cleavage:8-cell, RNA in situ) PMID:27836552; (Cleavage:2-cell, RNA in situ) PMID:9272956; 9 more
- dact1 (dishevelled binding antagonist of beta catenin 1): (Blastula:High, RNA in situ) PMID:15765513; (Blastula:Dome, RNA in situ) PMID:15765513; 1 more
- dazl (deleted in azoospermia like): (Cleavage:2-cell, RNA in situ) PMID:16457796; (Cleavage:4-cell, RNA in situ) PMID:24967891; 2 more
- lft2 (lefty2): (Blastula:Dome, RNA in situ) PMID:10375514; (Blastula:Sphere, RNA in situ) PMID:10375514; 1 more
- sox17 (SRY-box transcription factor 17): (Blastula:Sphere, RNA in situ) PMID:29215332
- ctsba (cathepsin Ba): (Blastula:Sphere, RNA in situ) PMID:26893345
- tbxta (T-box transcription factor Ta): (Blastula:Sphere, RNA in situ) PMID:29215332; (Blastula:Sphere, RNA in situ) PMID:19509062
- ambra1b (autophagy and beclin 1 regulator 1b): (Zygote:1-cell, RNA in situ) PMID:23348054
- trip10a (thyroid hormone receptor interactor 10a): (Blastula:512-cell, RNA in situ) PMID:31227602; (Cleavage:64-cell, RNA in situ) PMID:31227602
- nipbla (NIPBL cohesin loading factor a): (Blastula:512-cell, RNA in situ) PMID:22039349
- brd4 (bromodomain containing 4): (Blastula:High, RNA in situ) PMID:18498094; (Cleavage:2-cell, RNA in situ) PMID:18498094
- eaf2 (ELL associated factor 2): (Blastula:Sphere, RNA in situ) PMID:23364330
- dusp6 (dual specificity phosphatase 6): (Blastula:Oblong, RNA in situ) PMID:17553162; (Blastula:Oblong, RNA in situ) PMID:20616095; 1 more
- rasef2 (RAS and EF-hand domain containing 2): (Cleavage:64-cell, RNA in situ) PMID:33378672; (Blastula:Sphere, RNA in situ) PMID:33378672
- atxn7 (ataxin 7): (Blastula:Sphere, RNA in situ) PMID:30445451; (Cleavage:4-cell, RNA in situ) PMID:30445451
- cdx1b (caudal type homeobox 1 b): (Zygote:1-cell, RNA in situ) PMID:18234726
- fosab (Fos proto-oncogene, AP-1 transcription factor subunit b): (Zygote:1-cell, RNA in situ) PMID:36077499
- kmt5aa (lysine methyltransferase 5Aa): (Blastula:Sphere, RNA in situ) PMID:21282610; (Cleavage:16-cell, RNA in situ) PMID:21282610
- dnajc5ga (DnaJ heat shock protein family (Hsp40) member C5 gamma a): (Blastula:512-cell, RNA in situ) PMID:31227602
- arl6ip1 (ARL6 interacting reticulophagy regulator 1): (Zygote:1-cell, RNA in situ) PMID:19097054
- aplnrb (apelin receptor b): (Blastula:Sphere, RNA in situ) PMID:17336906
- tdrd7a (tudor domain containing 7 a): (Cleavage:4-cell, RNA in situ) PMID:17084698
- chrd (chordin): (Blastula:Sphere, RNA in situ) PMID:25833742; (Blastula:Sphere, RNA in situ) PMID:21911385; 2 more
- ventx (VENT homeobox): (Blastula:Dome, RNA in situ) PMID:10926766
- kmt2a (lysine methyltransferase 2A): (Cleavage:64-cell, RNA in situ) PMID:21784840; (Blastula:Sphere, RNA in situ) PMID:21784840; 1 more
- rab11ba (RAB11B, member RAS oncogene family, a): (Blastula:1k-cell, RNA in situ) PMID:31884948
- racgap1 (Rac GTPase activating protein 1): (Zygote:1-cell, RNA in situ) PMID:27339293
- dkk1b (dickkopf WNT signaling pathway inhibitor 1b): (Blastula:High, RNA in situ) PMID:10625541; (Blastula:Sphere, RNA in situ) PMID:10625541; 1 more
- dact3b (dishevelled binding antagonist of beta catenin 3b): (Blastula:Dome, RNA in situ) PMID:25266145

Further genes annotated to more specific terms (231):
acd ackr3b actb2 actc1b acvr2aa acvr2ba admp agbl5 aggf1 agr1 agtpbp1 alkbh4 amotl2a ap1g1 aplnra apoeb atp1a1a.1 atp6ap1b atrn aurkb axin2 b2ml bcas2 bdnf becn1
birc5b bmb bncr bty buc ca15b cartl ccdc136b ccnb1 cdk5 cdon cfl1 chd3 chd4a chd4b chd8 cisha clcn7 cldne cpeb1b cpsf6 crcp csad cth1 ctnnb1
cxcr4b cygb2 cyp26c1 dao.2 dchs1b ddb1 drc9 dusp1 eef1a1l1 eef2b eif4e1b eif4g2a elf3 ep300a ep300b ezh1 ezh2 fat1a fgf17 fgf3 fgf8a fhl1a foxa3 foxh1 foxi1
fundc1 galnt18a gapdhs gata5 gdf3 gja1b glud1b glulb gmcl1 gnb1a gnb1b gpc1b gpc2 gpc4 gpc5a gpc5b gpc6a gpc6b gper1 gpia gpib gra grhl3 gstt1a gstt1b
hbae1.1 hdac4 hmgb1a hmgb1b hnrnpaba hook2 hspa5 hspb1 hwa il17rd insb ipo8 irag2 jpt2 kctd15a khdrbs1a khdrbs1b klf17 lama5 lmo4la lrwd1 lurap1 ly97.3 manf mapk1
mapk3 marchf8 mbd3a mcc med13b metrn mex3b mgaa mid1ip1l mixl1 mos mpzl1l mt2 mtrex mttp naa80 nanos1 nfr nphp4 nr5a2 nus1 optc oxr1b pdcd10a phlda3
pigp plscr3b polr2a polr2d pot1 pou3f3a prr12b psen1 ptenb ptger3 pth2 pth2ra ptpn11a ptpn9a ptpra pum2 rac3a raf1a rangrf rasgef1ba rbp7a rgs14a rigi rnaset2 rnaset2l
rnd1b rpl13a rspo3 sar1b sass6 scube1 scube3 sdha sebox sec14l8 sec61a1b septin15 si:dkey-23i12.5 slc6a6b soul4 sox11a sox19a spast spry4 stat3 stk25b suv39h1a suv39h1b sybu tango2
tdgf1 tecpr2 tgif1 tinf2 tiprl tjp3 trim46a trpv4 tspo ttc28 tubg1 ube2l3a ube2m unga vamp2 ved vox vsx1 wls wnt11f2 wnt8a wu:fb74g02 wu:fb80e01 wu:fc18c07 wu:fc24e06
wu:fc51d09 wu:fc57f07 xrcc5 zdhhc13 zdhhc16a zfand5a

Identifier: ZFA:0001175
Parent terms: is a embryonic structure
Child terms with annotated genes: blastomere (265)
